# feminization of hermaphroditic germ-line (GO:0040022)

Organism: Caenorhabditis elegans
Source: WormEnrichr library Coexpression Predicted GO Biological Process 2018
Set type: genes predicted for the term from their co-expression with genes already linked to it

Genes (83):
- acin-1 (SAP domain-containing protein)
- act-2 (Actin-2)
- apc-11 (Anaphase-promoting complex subunit 11)
- ari-1.2 (RBR-type E3 ubiquitin transferase)
- bub-3 (Mitotic checkpoint protein bub-3)
- bud-13 (BUD13 homolog)
- bud-31 (Protein BUD31 homolog)
- ccdc-55 (Nuclear speckle splicing regulatory protein 1 homolog)
- cdl-1 (Histone RNA hairpin-binding protein)
- cec-4 (Chromo domain-containing protein cec-4)
- ceh-39 (Homeobox protein ceh-39)
- chaf-1 (Chromatin assembly factor 1 subunit A dimerization domain-containing protein)
- cir-1 (CBF1-interacting co-repressor CIR N-terminal domain-containing protein)
- cpsf-4 (Cleavage and polyadenylation specificity factor subunit 4)
- crn-1 (Flap endonuclease 1)
- csc-1 (Chromosome segregation and cytokinesis defective protein 1)
- ctf-4 (WDHD1/CFT4 second beta-propeller domain-containing protein)
- ctr-9 (RNA polymerase-associated protein CTR9)
- cyb-1 (G2/mitotic-specific cyclin-B1)
- cyk-4 (Rac GTPase-activating protein 1)
- dscc-1 (Sister chromatid cohesion protein DCC1)
- efl-1 (E2F/DP family winged-helix DNA-binding domain-containing protein)
- eme-1 (Crossover junction endonuclease MUS81;ERCC4 domain-containing protein)
- F13B12.1 (IWS1-like protein)
- F56F11.4 (AAA+ ATPase domain-containing protein)
- gtf-2F2 (General transcription factor IIF subunit 2)
- H35B03.2 (Ribonuclease P protein subunit p30)
- hcp-6 (Condensin-2 complex subunit hcp-6)
- hel-1 (Spliceosome RNA helicase DDX39B homolog)
- icp-1 (Inner centromere protein ARK-binding domain-containing protein)
- K07C5.3 (PARP-type domain-containing protein)
- kbp-2 (Mediator of RNA polymerase II transcription subunit 21)
- kle-2 (Condensin-2 complex subunit kle-2)
- knl-1 (Outer kinetochore KNL1 complex subunit knl-1)
- leo-1 (RNA polymerase-associated protein LEO1)
- lin-35 (Retinoblastoma-like protein homolog lin-35)
- lin-37 (uncharacterized protein)
- lin-53 (putative histone-binding protein lin-53)
- lin-54 (CRC domain-containing protein;Protein lin-54)
- lin-65 (ML domain-containing protein;RING-type domain-containing protein;uncharacterized protein)
- mcm-10 (Protein MCM10 homolog)
- mcm-4 (DNA replication licensing factor mcm-4)
- mdt-19 (Mediator of RNA polymerase II transcription subunit 19)
- mes-4 (Histone-lysine N-methyltransferase mes-4)
- mrg-1 (Mortality factor related protein 1)
- nasp-2 (Tetratricopeptide SHNi-TPR domain-containing protein)
- ndc-80 (Kinetochore protein ndc-80)
- pbrm-1 (Bromo domain-containing protein;HMG box domain-containing protein)
- pcn-1 (Proliferating cell nuclear antigen)
- pig-1 (Maternal embryonic leucine zipper kinase)
- pmlr-1 (FHA domain-containing protein)
- pola-1 (DNA polymerase)
- pri-1 (DNA primase small subunit)
- prp-40 (Pre-mRNA-processing factor 40 homolog B;WW domain-containing protein ZK1098.1)
- ran-1 (GTP-binding nuclear protein ran-1)
- rfc-3 (Replication factor C subunit 3)
- rnp-2 (RRM domain-containing protein)
- rnp-7 (U1 small nuclear ribonucleoprotein 70 kDa)
- rpa-2 (Replication protein A C-terminal domain-containing protein)
- sas-6 (Spindle assembly abnormal protein 6)
- sftb-2 (PSP proline-rich domain-containing protein)
- skp-1 (mammalian SKIP (Ski interacting protein) homolog)
- sluh-7 (Pre-mRNA-splicing factor SLU7)
- smg-4 (UPF3 domain-containing protein)
- smu-2 (Smu-2 suppressor of mec-8 and unc-52 protein)
- snrp-3 (U1 small nuclear ribonucleoprotein C)
- stip-1 (Septin and tuftelin-interacting protein 1 homolog;Tuftelin interacting protein N-terminal domain-containing protein)
- sut-6 (FHA domain-containing protein)
- swsn-2.2 (SWI/SNF chromatin-remodeling accessory subunit 2)
- T19H12.2 (Acidic leucine-rich nuclear phosphoprotein 32-related protein 2)
- T24G10.2 (DM2 domain-containing protein)
- T24H7.2 (Hypoxia up-regulated protein 1)
- taf-10 (Transcription initiation factor TFIID subunit 10)
- tba-1 (Tubulin alpha chain)
- tdp-1 (Tar DNA-binding protein homolog 1)
- thoc-2 (THO complex subunit 2)
- tim-1 (Protein timeless homolog)
- tipn-1 (Protein TIPIN homolog)
- top-1 (DNA topoisomerase 1)
- ung-1 (Uracil-DNA glycosylase)
- vps-72 (Vacuolar protein sorting-associated protein 72 homolog)
- zen-4 (Kinesin-like protein)
- zipt-2.4 (Zinc transporter ZIP3)
